GO term: regulation of BMP signaling pathway
Species: Canis lupus familiaris
Database: Gene Ontology annotations
Description: Any process that modulates the frequency, rate or extent of the activity of any BMP receptor signaling pathway.
Identifier: GO:0030510
Synonyms: regulation of BMP signalling pathway; regulation of bone morphogenetic protein signaling pathway; regulation of bone morphogenetic protein signalling pathway
Parent terms: is a regulation of transmembrane receptor protein serine/threonine kinase signaling pathway; is a regulation of cellular response to growth factor stimulus
Regulates: regulates BMP signaling pathway
Child terms with annotated genes: positive regulation of BMP signaling pathway (19); negative regulation of BMP signaling pathway (37)
Aspect: biological process
Evidence codes: IBA biological aspect of ancestor; IEA electronic annotation; ISS sequence or structural similarity

Genes annotated directly (3):
- FST (follistatin): involved in, IBA; IEA
- FSTL3 (follistatin like 3): involved in, IBA
- TFAP2B (transcription factor AP-2 beta): involved in, IEA; ISS

Genes annotated directly: involved in, IEA (7):
- FSTL1 (follistatin like 1)
- FSTL4 (follistatin like 4)
- FSTL5 (follistatin like 5)
- ITGA3 (integrin subunit alpha 3)
- PRMT1 (protein arginine methyltransferase 1)
- SFRP4 (secreted frizzled related protein 4)
- TWSG1 (twisted gastrulation BMP signaling modulator 1)

Further genes annotated to more specific terms (54):
- VWC2 (von Willebrand factor C domain containing 2)
- SORL1 (sortilin related receptor 1)
- CRB2 (crumbs cell polarity complex component 2)
- CHRDL2 (chordin like 2)
- GDF5 (growth differentiation factor 5)
- SKOR2 (SKI family transcriptional corepressor 2)
- SMAD6 (SMAD family member 6)
- SKIL (SKI like proto-oncogene)
- CHRD (chordin)
- DLX1 (distal-less homeobox 1)
- ARK2C (arkadia (RNF111) C-terminal like ring finger ubiquitin ligase 2C)
- TNFAIP6 (TNF alpha induced protein 6)
- SPART (spartin)
- NGLY1 (N-glycanase 1)
- SKI (SKI proto-oncogene)
- NBL1 (NBL1, DAN family BMP antagonist)
- CCN1 (cellular communication network factor 1)
- TMEM53 (transmembrane protein 53)
- CDH5 (cadherin 5)
- FKBP8 (FKBP prolyl isomerase 8)
- ELAPOR2 (endosome-lysosome associated apoptosis and autophagy regulator family member 2)
- ILK (integrin linked kinase)
- KCP (kielin cysteine rich BMP regulator)
- CER1 (cerberus 1, DAN family BMP antagonist)
- LEMD2 (LEM domain nuclear envelope protein 2)
- FBXL15 (F-box and leucine rich repeat protein 15)
- GPR155 (G protein-coupled receptor 155)
- SMURF2 (SMAD specific E3 ubiquitin protein ligase 2)
- DAND5 (DAN domain BMP antagonist family member 5)
- ENG (endoglin)
- TRIM33 (tripartite motif containing 33)
- CHRDL1 (chordin like 1)
- NOTCH1 (notch receptor 1)
- FBN1 (fibrillin 1)
- SKOR1 (SKI family transcriptional corepressor 1)
- SOX11 (SRY-box transcription factor 11)
- SMURF1 (SMAD specific E3 ubiquitin protein ligase 1)
- NUMA1 (nuclear mitotic apparatus protein 1)
- ERFE (erythroferrone)
- BMP4 (bone morphogenetic protein 4)
- HIPK2 (homeodomain interacting protein kinase 2)
- WNT1 (Wnt family member 1)
- SMAD7 (SMAD family member 7)
- LEMD3 (LEM domain containing 3)
- PPP1R8 (protein phosphatase 1 regulatory subunit 8)
- HTRA3 (HtrA serine peptidase 3)
- VWC2L (von Willebrand factor C domain containing 2 like)
- SOST (sclerostin)
- SCUBE3 (signal peptide, CUB domain and EGF like domain containing 3)
- GREM1 (gremlin 1, DAN family BMP antagonist)
- GDF2 (growth differentiation factor 2)
- LOC102152602 (uncharacterized LOC102152602)
- NOG (noggin)
- GDF3 (growth differentiation factor 3)
